lipoprotein metabolic process (GO:0042157)
Mus musculus, miEAA, GO Annotations indirect mature

microRNAs (39):
mmu-miR-669b-5p, mmu-miR-142a-3p, mmu-miR-33-3p, mmu-miR-669m-3p, mmu-miR-17-5p, mmu-miR-410-3p, mmu-miR-10a-5p, mmu-miR-9-5p, mmu-miR-33-5p, mmu-miR-425-5p, mmu-miR-381-3p, mmu-miR-804, mmu-miR-344d-3p, mmu-miR-345-3p, mmu-miR-124-3p, mmu-miR-467h, mmu-miR-27a-5p, mmu-miR-3112-5p, mmu-miR-3090-3p, mmu-miR-22-3p, mmu-miR-758-3p, mmu-miR-223-3p, mmu-miR-10b-5p, mmu-miR-467f, mmu-miR-1195,
mmu-miR-340-5p, mmu-miR-467b-5p, mmu-miR-122-5p, mmu-miR-467e-5p, mmu-miR-129-5p, mmu-miR-3064-3p, mmu-miR-1941-5p, mmu-miR-344e-3p, mmu-miR-19b-3p, mmu-miR-3089-5p, mmu-miR-144-3p, mmu-miR-539-3p, mmu-miR-26a-5p, mmu-miR-301b-3p
